nascent polypeptide-associated complex
Candida albicans SC5314, Gene Ontology annotations

A heterodimeric protein complex that can reversibly bind to ribosomes, and is located in direct proximity to newly synthesized polypeptide chains as they emerge from the ribosome.

Identifier: GO:0005854
Synonyms: NAC; NACA
Parent terms: is a protein-containing complex; part of cytoplasm
Aspect: cellular component
Evidence codes: IBA biological aspect of ancestor

Genes annotated directly (1):
- EGD1 (Egd1p): part of, IBA
